Organism: Caenorhabditis elegans
Source: WormEnrichr library Coexpression Predicted GO Cellular Component 2018
Set type: genes predicted for the term from their co-expression with genes already linked to it

Genes (98):
- apc-11 (Anaphase-promoting complex subunit 11)
- arv-1 (Protein ARV)
- B0336.13 (Transcription initiation factor IIA small chain homolog)
- baf-1 (Barrier-to-autointegration factor 1)
- bir-1 (Chromosomal passenger complex protein bir-1)
- blos-4 (Biogenesis of lysosome-related organelles complex 1 subunit 4)
- bud-31 (Protein BUD31 homolog)
- C08B6.8 (Exonuclease domain-containing protein;putative oligoribonuclease)
- C24D10.6 (CHCH domain-containing protein)
- cks-1 (Cyclin-dependent kinases regulatory subunit)
- crn-1 (Flap endonuclease 1)
- csc-1 (Chromosome segregation and cytokinesis defective protein 1)
- csn-5 (COP9 signalosome complex subunit 5)
- cup-2 (Derlin-1)
- cyn-11 (Peptidyl-prolyl cis-trans isomerase 11)
- cyn-12 (Peptidyl-prolyl cis-trans isomerase)
- dhfr-1 (Putative dihydrofolate reductase)
- dib-1 (Thioredoxin-like protein)
- dlc-1 (Dynein light chain 1, cytoplasmic)
- dnj-23 (J domain-containing protein)
- dnj-30 (J domain-containing protein)
- dpy-30 (Dosage compensation protein dpy-30)
- dyrb-1 (Dynein light chain roadblock)
- elb-1 (Ubiquitin-like domain-containing protein)
- elof-1 (Transcription elongation factor 1 homolog)
- emg-1 (Ribosomal RNA small subunit methyltransferase nep-1)
- fndc-1 (FUN14 domain-containing protein fndc-1)
- frg-1 (Protein FRG1 homolog)
- glb-26 (Globin-like protein 26)
- gut-2 (U6 snRNA-associated Sm-like protein LSm2)
- hmg-5 (HMG box-containing protein 5)
- hsb-1 (Heat shock factor-binding protein 1)
- htz-1 (Histone H2A.V)
- kbp-1 (KNL (kinetochore null) Binding Protein)
- kbp-2 (Mediator of RNA polymerase II transcription subunit 21)
- kbp-3 (Kinetochore-binding protein 3)
- kbp-4 (KNL (kinetochore null) Binding Protein)
- kbp-5 (KNL (kinetochore null) Binding Protein)
- lido-9 (Alcohol dehydrogenase transcription factor myb/sant-like protein)
- lin-37 (uncharacterized protein)
- lsm-1 (U6 snRNA-associated Sm-like protein LSm1)
- lsm-3 (U6 snRNA-associated Sm-like protein LSm3)
- lsm-4 (putative U6 snRNA-associated Sm-like protein LSm4)
- lsm-5 (U6 snRNA-associated Sm-like protein LSm5)
- lsm-6 (U6 snRNA-associated Sm-like protein LSm6)
- M106.7 (DNA-directed RNA polymerase III subunit RPC9)
- mdt-10 (Mediator of RNA polymerase II transcription subunit 10)
- mdt-18 (Mediator of RNA polymerase II transcription subunit 18)
- memb-1 (Golgi SNAP receptor complex member 2 homolog memb-1)
- mif-3 (MIF-like protein mif-3)
- mis-12 (uncharacterized protein)
- mog-2 (putative U2 small nuclear ribonucleoprotein A')
- mrg-1 (Mortality factor related protein 1)
- mxl-1 (Max-like protein 1)
- phip-1 (Sex-regulated protein janus-B)
- pmlr-1 (FHA domain-containing protein)
- pot-1 (Protection of telomeres homolog 1)
- ran-1 (GTP-binding nuclear protein ran-1)
- rbm-22 (Pre-mRNA-splicing factor RBM22)
- rbx-1 (RING-box protein 1)
- repo-1 (Splicing factor 3A subunit 2)
- rfc-3 (Replication factor C subunit 3)
- rnp-2 (RRM domain-containing protein)
- rnp-3 (RRM domain-containing protein)
- rpb-10 (DNA-directed RNA polymerases I, II, and III subunit RPABC5)
- rpb-11 (putative DNA-directed RNA polymerase II subunit RPB11)
- rpb-12 (DNA-directed RNA polymerases I, II, and III subunit RPABC4)
- rpb-5 (DNA-directed RNA polymerases I, II, and III subunit RPABC1)
- rpb-6 (putative DNA-directed RNA polymerases I, II, and III subunit RPABC2)
- rpb-7 (DNA-directed RNA polymerase II subunit RPB7)
- rpb-8 (putative DNA-directed RNA polymerases I, II, and III subunit RPABC3)
- rsp-4 (putative splicing factor, arginine/serine-rich 4)
- rsp-6 (putative splicing factor, arginine/serine-rich 6)
- sftb-6 (Splicing factor 3B subunit 6-like protein)
- ska-1 (SKA complex subunit 1)
- smo-1 (Small ubiquitin-related modifier)
- snr-1 (Small nuclear ribonucleoprotein Sm D3)
- snr-3 (Sm domain-containing protein;putative small nuclear ribonucleoprotein Sm D1)
- snr-4 (putative small nuclear ribonucleoprotein Sm D2)
- snr-5 (putative small nuclear ribonucleoprotein F)
- snr-6 (putative small nuclear ribonucleoprotein E)
- snrp-3 (U1 small nuclear ribonucleoprotein C)
- snu-13 (Small nuclear ribonucleoprotein associated homolog 13)
- spcs-2 (Signal peptidase complex subunit 2)
- ssup-72 (RNA polymerase II subunit A C-terminal domain phosphatase ssup-72)
- sut-6 (FHA domain-containing protein)
- T01C3.2 (Transcription and mRNA export factor ENY2)
- T13F2.2 (Putative RNA polymerase II transcriptional coactivator)
- taf-10 (Transcription initiation factor TFIID subunit 10)
- taf-13 (Transcription initiation factor TFIID subunit 13)
- tipn-1 (Protein TIPIN homolog)
- ubc-16 (Ubiquitin-conjugating enzyme E2 W)
- ubc-9 (SUMO-conjugating enzyme UBC9)
- utp-11 (putative U3 small nucleolar RNA-associated protein 11)
- W09G3.8 (Immediate early response 3-interacting protein 1)
- Y48A6B.3 (Putative H/ACA ribonucleoprotein complex subunit 2-like protein)
- Y57E12AL.6 (uncharacterized protein)
- ZK856.11 (putative RNA-binding protein EIF1AD)

Gene set: DNA-directed RNA polymerase complex (GO:0000428)
